Organism: Arabidopsis thaliana
Source: Gene Ontology annotations
Aspect: biological process
Evidence codes: IBA biological aspect of ancestor

Genes annotated directly (3):
- AGD8 (ARF-GAP domain 8): involved in, IBA
- AGD9 (ARF-GAP domain 9): involved in, IBA
- RPA (root and pollen arfgap): involved in, IBA

GO term: COPI coating of Golgi vesicle
The addition of COPI proteins and adaptor proteins to Golgi membranes during the formation of transport vesicles, forming a vesicle coat.
Identifier: GO:0048205
Synonyms: COPI coating of Golgi-derived vesicle
Parent terms: is a Golgi transport vesicle coating; part of COPI-coated vesicle budding
